GO term: prostaglandin-D synthase activity
Species: Homo sapiens
Database: Gene Ontology annotations
Description: Catalysis of the reaction: prostaglandin H(2) = prostaglandin D(2).
Identifier: GO:0004667
Parent terms: is a intramolecular oxidoreductase activity
Aspect: molecular function
Evidence codes: EXP inferred from experiment; IDA direct assay; IEA electronic annotation; ISS sequence or structural similarity; TAS traceable author statement

Genes annotated directly (3):
- HPGDS (hematopoietic prostaglandin D synthase): enables, EXP PMID:10824118; EXP PMID:11672424; EXP PMID:12244105; IDA PMID:12627223; 5 more
- PTGDS (prostaglandin D2 synthase): enables, TAS PMID:1902577; IDA PMID:20347284; EXP PMID:20667974; IDA PMID:20667974; 2 more
- PTGES (prostaglandin E synthase): enables, IEA
